disorder of glycosylation
Homo sapiens, Enrichr library OMIM Expanded

Set type: genes associated with a disease
Resource: http://www.omim.org/downloads

Genes (96):
B4GALT1, CGA, HNF1B, CDK1, PTGIR, PTPN13, HDAC2, THRA, NFKB1, TFAP2A, FUS, ALG6, RELA, CRHR1, MEN1, HSP90AA1, LHCGR, HNF4A, STAT3, GNAQ, COG1, TSHB, PLAG1, PPP2CA, PTPRU,
SMAD1, CXCR2, LHB, CTBP1, GTF2B, IQGAP1, SLC35C1, PPARA, TSHR, ARNT, RTF1, DPAGT1, NHERF1, PTK2, ADCY1, GNAS, AXIN2, MPDU1, CREBBP, CCND1, DRD1, CAV3, PIK3R1, EP300, ALG12,
CREB1, EGFR, ADCY5, HMGA2, FOS, NR2F1, DRD2, CDX2, GNAI2, AKAP13, APC, RFT1, GIPC1, PTPRK, RGS18, SLC35A1, ADRB2, CAV1, CSNK2A1, ALG9, POU2F1, AHR, JAK1, PRKACA, ARHGEF4,
IGF1R, DPM1, VIPR1, ALG2, CSNK2A2, AIP, BUB1, HNF1A, CTNNB1, JAK2, KPNA2, ALG8, CEBPA, COG8, OPRD1, DOLK, ADCY2, ALG3, COG7, NCOR2, ADORA2A
